GO term: intermediate-density lipoprotein particle clearance
Species: Danio rerio
Database: Gene Ontology annotations
Description: The process in which a intermediate-density lipoprotein particle is removed from the blood via receptor-mediated endocytosis and its constituent parts degraded.
Identifier: GO:0071831
Synonyms: IDL clearance
Parent terms: is a triglyceride-rich lipoprotein particle clearance
Aspect: biological process
Evidence codes: ISS sequence or structural similarity

Genes annotated directly (1):
- apoeb (apolipoprotein Eb): involved in, ISS
